# hsa-miR-6511a-3p

Organism: Homo sapiens
Source: DIANA-TarBase v9

Targets supported by HITS-CLIP (129):
- ABCC10 (ATP binding cassette subfamily C member 10)
- ACAT1 (acetyl-CoA acetyltransferase 1)
- ADAR (adenosine deaminase RNA specific)
- AKIRIN1 (akirin 1)
- ANXA7 (annexin A7)
- APPBP2 (amyloid beta precursor protein binding protein 2)
- ARFGEF3 (ARFGEF family member 3)
- ARHGEF9 (Cdc42 guanine nucleotide exchange factor 9)
- ASAP2 (ArfGAP with SH3 domain, ankyrin repeat and PH domain 2)
- ATM (ATM serine/threonine kinase)
- ATP6V1A (ATPase H+ transporting V1 subunit A)
- B3GALT9 (beta-1,3-galactosyltransferase 9)
- BLTP3A (bridge-like lipid transfer protein family member 3A)
- BTAF1 (B-TFIID TATA-box binding protein associated factor 1)
- C21orf91 (chromosome 21 open reading frame 91)
- CAMK2A (calcium/calmodulin dependent protein kinase II alpha)
- CC2D1B (coiled-coil and C2 domain containing 1B)
- CELA3A (chymotrypsin like elastase 3A)
- CHD4 (chromodomain helicase DNA binding protein 4)
- CHD7 (chromodomain helicase DNA binding protein 7)
- CLCN6 (Cl-/H+ antiporter 6)
- COBL (cordon-bleu WH2 repeat protein)
- COL4A1 (collagen type IV alpha 1 chain)
- COP1 (COP1 E3 ubiquitin ligase)
- CSNK2A3 (casein kinase 2 alpha 3)
- CSNK2B (casein kinase 2 beta)
- DCAF10 (DDB1 and CUL4 associated factor 10)
- DCLK3 (doublecortin like kinase 3)
- DENND4C (DENN domain containing 4C)
- DLG1 (discs large MAGUK scaffold protein 1)
- DLG2 (discs large MAGUK scaffold protein 2)
- DYNC1H1 (dynein cytoplasmic 1 heavy chain 1)
- DYNC2H1 (dynein cytoplasmic 2 heavy chain 1)
- EIF1AD (eukaryotic translation initiation factor 1A domain containing)
- EIF4E2 (eukaryotic translation initiation factor 4E family member 2)
- EIF4G2 (eukaryotic translation initiation factor 4 gamma 2)
- ENO2 (enolase 2)
- ENSG00000285238
- EPHA4 (EPH receptor A4)
- ERG (ETS transcription factor ERG)
- FAM117B (family with sequence similarity 117 member B)
- FAM120C (family with sequence similarity 120 member C)
- FAM169A (family with sequence similarity 169 member A)
- FASTKD1 (FASTK mitochondrial RNA regulator 1)
- FBXO11 (F-box protein 11)
- FBXO21 (F-box protein 21)
- FBXO33 (F-box protein 33)
- FGD1 (FYVE, RhoGEF and PH domain containing 1)
- FIGNL1 (fidgetin like 1)
- FKBP5 (FKBP prolyl isomerase 5)
- FLNC (filamin C)
- FOXJ3 (forkhead box J3)
- GALNT13 (polypeptide N-acetylgalactosaminyltransferase 13)
- GFOD2 (Gfo/Idh/MocA-like oxidoreductase domain containing 2)
- GGPS1 (geranylgeranyl diphosphate synthase 1)
- GPATCH2L (G-patch domain containing 2 like)
- GRM7 (glutamate metabotropic receptor 7)
- H3-3B (H3.3 histone B)
- HMGXB3 (HMG-box containing 3)
- HSPA9 (heat shock protein family A (Hsp70) member 9)
- JADE1 (jade family PHD finger 1)
- JMJD6 (jumonji domain containing 6, arginine demethylase and lysine hydroxylase)
- KAZN (kazrin, periplakin interacting protein)
- KCNC1 (potassium voltage-gated channel subfamily C member 1)
- KMT5B (lysine methyltransferase 5B)
- L1CAM (L1 cell adhesion molecule)
- LIMCH1 (LIM and calponin homology domains 1)
- MAP1B (microtubule associated protein 1B)
- MATK (megakaryocyte-associated tyrosine kinase)
- MCCC1 (methylcrotonyl-CoA carboxylase subunit 1)
- MEX3A (mex-3 RNA binding family member A)
- MOG (myelin oligodendrocyte glycoprotein)
- MPDZ (multiple PDZ domain crumbs cell polarity complex component)
- MPHOSPH6 (M-phase phosphoprotein 6)
- MTPN (myotrophin)
- MYH10 (myosin heavy chain 10)
- NACC2 (NACC family member 2)
- NCBP3 (nuclear cap binding subunit 3)
- NCOA1 (nuclear receptor coactivator 1)
- NDN (necdin, MAGE family member)
- NFX1 (nuclear transcription factor, X-box binding 1)
- OGFRL1 (opioid growth factor receptor like 1)
- OPTN (optineurin)
- OXCT1 (3-oxoacid CoA-transferase 1)
- P4HTM (prolyl 4-hydroxylase, transmembrane)
- PAF1 (PAF1 component of Paf1/RNA polymerase II complex)
- PBRM1 (polybromo 1)
- PFKP (phosphofructokinase, platelet)
- PIAS3 (protein inhibitor of activated STAT 3)
- PIK3CB (phosphatidylinositol-4,5-bisphosphate 3-kinase catalytic subunit beta)
- PLEKHA6 (pleckstrin homology domain containing A6)
- PPP2CA (protein phosphatase 2 catalytic subunit alpha)
- PRKCB (protein kinase C beta)
- PTPRK (protein tyrosine phosphatase receptor type K)
- PTPRZ1 (protein tyrosine phosphatase receptor type Z1)
- PUM1 (pumilio RNA binding family member 1)
- RANBP2 (RAN binding protein 2)
- RET (ret proto-oncogene)
- RFX7 (regulatory factor X7)
- RNF11 (ring finger protein 11)
- RRP1B (ribosomal RNA processing 1B)
- RSBN1L (round spermatid basic protein 1 like)
- RSPH3 (radial spoke head 3)
- RSRC2 (arginine and serine rich coiled-coil 2)
- SCAF11 (SR-related CTD associated factor 11)
- SESTD1 (SEC14 and spectrin domain containing 1)
- SH3PXD2A (SH3 and PX domains 2A)
- SLC12A5 (solute carrier family 12 member 5)
- SLTM (SAFB like transcription modulator)
- SMC3 (structural maintenance of chromosomes 3)
- SMU1 (SMU1 DNA replication regulator and spliceosomal factor)
- SNRNP200 (small nuclear ribonucleoprotein U5 subunit 200)
- SNX27 (sorting nexin 27)
- SRPX (sushi repeat containing protein X-linked)
- SRSF4 (serine and arginine rich splicing factor 4)
- SUCO (SUN domain containing ossification factor)
- SV2B (synaptic vesicle glycoprotein 2B)
- SVOP (SV2 related protein)
- TAF4 (TATA-box binding protein associated factor 4)
- TNRC6B (trinucleotide repeat containing adaptor 6B)
- TRAPPC2L (trafficking protein particle complex subunit 2L)
- UGT8 (UDP glycosyltransferase 8)
- USP34 (ubiquitin specific peptidase 34)
- ZC3H15 (zinc finger CCCH-type containing 15)
- ZFP28 (ZFP28 zinc finger protein)
- ZMYM4 (zinc finger MYM-type containing 4)
- ZNF462 (zinc finger protein 462)
- ZNF511 (zinc finger protein 511)
- ZNF511-PRAP1 (ZNF511-PRAP1 readthrough)

Targets supported by PAR-CLIP (15):
- BBX (BBX high mobility group box domain containing)
- CAMSAP2 (calmodulin regulated spectrin associated protein family member 2)
- CCNL1 (cyclin L1)
- CPEB2 (cytoplasmic polyadenylation element binding protein 2)
- E2F3 (E2F transcription factor 3)
- ISOC1 (isochorismatase domain containing 1)
- ITFG1 (integrin alpha FG-GAP repeat containing 1)
- RORA (RAR related orphan receptor A)
- RRAS2 (RAS related 2)
- SEPTIN2 (septin 2)
- SESN1 (sestrin 1)
- TP53INP1 (tumor protein p53 inducible nuclear protein 1)
- USP38 (ubiquitin specific peptidase 38)
- ZMYM2 (zinc finger MYM-type containing 2)
- ZNF430 (zinc finger protein 430)

Targets supported by qCLASH (3):
- H3-5 (H3.5 histone)
- DEK (DEK proto-oncogene)
- AKAP12 (A-kinase anchoring protein 12)
